mitotic spindle assembly checkpoint MAD1-MAD2 complex
Bos taurus, Gene Ontology annotations

A protein complex involved in the assembly of the mitotic checkpoint complex that in turn inhibits the anaphase promoting complex/cyclosome (APC/C). The MAD1 dimer recruits the open form of MAD2 (O-MAD2) turning it into the closed form (C-MAD2) upon binding. C-MAD2 inhibits CDC20, a member of the APC/C, upon release from the MAD1-MAD2 complex.

Identifier: GO:1990728
Synonyms: MAD1-MAD2 complex
Parent terms: is a protein-containing complex; part of cytoplasm
Aspect: cellular component
Evidence codes: IEA electronic annotation

Genes annotated directly (1):
- MAD1L1 (mitotic arrest deficient 1 like 1): part of, IEA
